Organism: Mus musculus
Source: CellMarker 2.0
Tissue: Skeletal muscle
Condition: normal

Marker genes (3):
- Ly6a (lymphocyte antigen 6 family member A): experiment (PMID 31809738)
- Pdgfra (platelet derived growth factor receptor, alpha polypeptide): experiment (PMID 31809738)
- Cd34 (CD34 antigen): experiment (PMID 31809738)

Cell type: Fibro progenitor cell, Skeletal muscle
Papers: Hic1 Defines Quiescent Mesenchymal Progenitor Subpopulations with Distinct Functions and Fates in Skeletal Muscle Regeneration. Cell stem cell 2019 (PMID 31809738)
